Organism: Xenopus tropicalis
Source: Alliance of Genome Resources disease annotations
Evidence codes: IEA electronic annotation

Associated genes (9):
- cyp11a1 (cytochrome P450 family 11 subfamily A member 1): implicated via orthology, IEA based on CYP11A1 (Hsa)
- cyp11b1 (cytochrome P450 family 11 subfamily B member 1): implicated via orthology, IEA based on CYP11B1 (Hsa), Cyp11b1 (Mmu), cyp11c1 (Dre)
- cyp17a1 (cytochrome P450 family 17 subfamily A member 1): implicated via orthology, IEA based on CYP17A1 (Hsa)
- cyp21a2 (cytochrome P450 family 21 subfamily A member 2, gene 1): implicated via orthology, IEA based on CYP21A2 (Hsa), cyp21a2 (Dre)
- igfals (insulin like growth factor binding protein acid labile subunit): marker via orthology, IEA based on IGFALS (Hsa)
- pole (polymerase (DNA directed), epsilon, catalytic subunit): implicated via orthology, IEA based on POLE (Hsa)
- por (P450 (cytochrome) oxidoreductase): implicated via orthology, IEA based on POR (Hsa)
- ren (renin): marker via orthology, IEA based on REN (Hsa)
- star (steroidogenic acute regulatory protein): implicated via orthology, IEA based on STAR (Hsa); IEA based on STAR (Hsa), Star (Mmu)

Disease: congenital adrenal hyperplasia
A steroid inherited metabolic disorder that is characterized by adrenal insufficiency and variable degrees of hyper or hypo androgyny manifestations resulting from steroidogenic enzyme deficiency.
Identifier: DOID:0050811
Synonyms: adrenal hypoplasia congenita; congenital adrenal hyperplasias
Parent terms: is a physical disorder; is a steroid inherited metabolic disorder; is a Adrenogenital Syndrome; is a adrenal gland disease
